Organism: Canis lupus familiaris
Source: Gene Ontology annotations
Aspect: cellular component
Evidence codes: IBA biological aspect of ancestor; IEA electronic annotation

Genes annotated directly (4):
- DIAPH3 (diaphanous related formin 3): is active in, IEA
- RFLNB (refilin B): is active in, IBA | located in, IEA
- PLS1 (plastin 1): is active in, IBA | located in, IEA
- MARCKS (myristoylated alanine rich protein kinase C substrate): is active in, IBA | located in, IEA

Genes annotated directly: located in, IEA (4):
- VIL1 (villin 1)
- LCP1 (lymphocyte cytosolic protein 1)
- RFLNA (refilin A)
- PLS3 (plastin 3)

Further genes annotated to more specific terms (53):
- ABLIM3 (actin binding LIM protein family member 3)
- CORO1B (coronin 1B)
- SYNPO2 (synaptopodin 2)
- DCTN4 (dynactin subunit 4)
- PALLD (palladin, cytoskeletal associated protein)
- A0A8I3Q9G4
- XIRP2 (xin actin binding repeat containing 2)
- PDLIM1 (PDZ and LIM domain 1)
- AFAP1
- A0A8I3NNA5
- PDLIM3 (PDZ and LIM domain 3)
- ASB2 (ankyrin repeat and SOCS box containing 2)
- SIPA1L3 (signal induced proliferation associated 1 like 3)
- ACTA1 (actin alpha 1, skeletal muscle)
- DBN1 (drebrin 1)
- PPP1R12C (protein phosphatase 1 regulatory subunit 12C)
- TRIP6 (thyroid hormone receptor interactor 6)
- PGM5 (phosphoglucomutase 5)
- LIMA1 (LIM domain and actin binding 1)
- LPP (LIM domain containing preferred translocation partner in lipoma)
- LUZP1 (leucine zipper protein 1)
- FERMT2 (FERM domain containing kindlin 2)
- ABLIM1 (actin binding LIM protein 1)
- SH2B2 (SH2B adaptor protein 2)
- SYNPO (synaptopodin)
- PDLIM2 (PDZ and LIM domain 2)
- MYH14 (myosin heavy chain 14)
- DAAM1 (dishevelled associated activator of morphogenesis 1)
- PPP1R12A (protein phosphatase 1 regulatory subunit 12A)
- MYH9 (myosin heavy chain 9)
- ILK (integrin linked kinase)
- LIMCH1 (LIM and calponin homology domains 1)
- TLNRD1 (talin rod domain containing 1)
- GAS2L1 (growth arrest specific 2 like 1)
- PDLIM4 (PDZ and LIM domain 4)
- FAM107A (family with sequence similarity 107 member A)
- MYLK (myosin light chain kinase)
- EVL (Enah/Vasp-like)
- SEPTIN7 (septin 7)
- FBLIM1 (filamin binding LIM protein 1)
- PPP1R12B (protein phosphatase 1 regulatory subunit 12B)
- ZYX (zyxin)
- DIXDC1 (DIX domain containing 1)
- DST (dystonin)
- LDB3 (LIM domain binding 3)
- XIRP1 (xin actin binding repeat containing 1)
- GAS2L2 (growth arrest specific 2 like 2)
- FHOD1 (formin homology 2 domain containing 1)
- PDLIM5 (PDZ and LIM domain 5)
- MST1R (macrophage stimulating 1 receptor)
- FHL3 (four and a half LIM domains 3)
- MYL12B (myosin light chain 12B)
- A0A8I3QB47

GO term: actin filament bundle
An assembly of actin filaments that are on the same axis but may be oriented with the same or opposite polarities and may be packed with different levels of tightness.
Identifier: GO:0032432
Parent terms: is a cellular anatomical structure; part of actin cytoskeleton
Child terms with annotated genes: contractile actin filament bundle (53)
